# xenobiotic glucuronidation

Organism: Homo sapiens
Source: Harmonizome dataset GO Biological Process Annotations 2023
Set type: biological process
Association: gene-biological process associations from curated gene annotations
Measurement: association by literature curation

The modification of a xenobiotic substance by the conjugation of glucuronic acid. The resultant glucuronosides are often much more water-soluble than the xenobiotic precursor, enabling efficient excretion. (Gene Ontology, GO_0052697)

Genes (7):
- UGT1A10 (UDP glucuronosyltransferase family 1 member A10)
- UGT1A6 (UDP glucuronosyltransferase family 1 member A6)
- UGT1A7 (UDP glucuronosyltransferase family 1 member A7)
- UGT1A8 (UDP glucuronosyltransferase family 1 member A8)
- UGT1A9 (UDP glucuronosyltransferase family 1 member A9)
- UGT2B28 (UDP glucuronosyltransferase family 2 member B28)
- UGT2B4 (UDP glucuronosyltransferase family 2 member B4)

Link: http://amigo.geneontology.org/amigo/term/GO_0052697
